Disease: congenital myopathy 29
Species: Rattus norvegicus
Database: Alliance of Genome Resources disease annotations
Description: A congenital myopathy characterized by hypotonia, distal joint contractures, and early respiratory and feeding difficulties that has material basis in homozygous or compound heterozygous mutation in the dystonin gene on chromosome 6p12.
Identifier: DOID:0061260
Synonyms: congenital myopathy 28 with contractures; congenital myopathy 29 with contractures
Parent terms: is a autosomal recessive disease; is a congenital myopathy
Evidence codes: IEA electronic annotation

Associated genes (1):
- Dst (dystonin): implicated via orthology, IEA based on DST (Hsa)
